# supramolecular fiber organization (GO:0097435)

Organism: Rattus norvegicus
Source: miEAA, GO Annotations indirect mature

microRNAs (1):
rno-miR-29b-3p
